# Syngnathia cleft palate

Organism: Homo sapiens
Source: Enrichr library Rare Diseases AutoRIF Gene Lists
Set type: genes associated with a disease
Resource: https://amp.pharm.mssm.edu/geneshot/

Genes (10):
- FGF8 (fibroblast growth factor 8)
- WNT1 (Wnt family member 1)
- IRF6 (interferon regulatory factor 6)
- BMP4 (bone morphogenetic protein 4)
- HAND2 (heart and neural crest derivatives expressed 2)
- FOXC2 (forkhead box C2)
- DLX2 (distal-less homeobox 2)
- BARX1 (BARX homeobox 1)
- SMCP (sperm mitochondria associated cysteine rich protein)
- MSX1 (msh homeobox 1)
